GO term: stomatal closure
Species: Arabidopsis thaliana
Database: Gene Ontology annotations
Description: The process of closing of stomata, pores in the epidermis of leaves and stems bordered by two guard cells and serving in gas exchange.
Identifier: GO:0090332
Parent terms: is a stomatal movement
Aspect: biological process
Evidence codes: IBA biological aspect of ancestor; IDA direct assay; IMP mutant phenotype

Genes annotated directly (20):
- SPP1: acts upstream of or within, IMP PMID:21910031
- AT1G73660 (protein tyrosine kinase family protein): involved in, IDA PMID:34799443
- NOGC1 (flavin containing monooxygenase FMO GS-OX-like protein): acts upstream of or within, IMP PMID:23396828
- BON3 (Calcium-dependent phospholipid-binding Copine family protein): acts upstream of or within, IMP PMID:26408532
- AT5G48650 (Nuclear transport factor 2 (NTF2) family protein with RNA binding (RRM-RBD-RNP motifs) domain-containing protein): acts upstream of or within, IMP PMID:30456348
- TEJ (Poly (ADP-ribose) glycohydrolase (PARG)): acts upstream of or within, IMP PMID:21421372
- EULS3 (hydroxyproline-rich glycoprotein family protein): acts upstream of or within, IMP PMID:26259197 | involved in, IBA
- AT5G43410 (Integrase-type DNA-binding superfamily protein): acts upstream of or within, IMP PMID:26635862
- AT5G64010 (U2 small nuclear ribonucleoprotein auxiliary factor-like protein): acts upstream of or within, IMP PMID:22963672
- EEL (Basic-leucine zipper (bZIP) transcription factor family protein): acts upstream of or within, IMP PMID:32690755
- FAB1B (phosphatidylinositol-4-phosphate 5-kinase family protein): acts upstream of or within, IMP PMID:23757398
- PCAP1 (plasma-membrane associated cation-binding protein 1): acts upstream of or within, IMP PMID:26979064
- FAB1C (FORMS APLOID AND BINUCLEATE CELLS 1C): acts upstream of or within, IMP PMID:23757398
- HXK1 (hexokinase 1): acts upstream of or within, IMP PMID:22451715
- AT4G24480 (Protein kinase superfamily protein): involved in, IDA PMID:34799443
- OZS1 (C4-dicarboxylate transporter/malic acid transport protein): acts upstream of or within, IMP PMID:23396828 | involved in, IBA
- ABCG40 (pleiotropic drug resistance 12): involved in, IMP PMID:20133880
- HSC70-1 (heat shock cognate protein 70-1): acts upstream of or within, IMP PMID:21586649
- AT1G25480 (aluminum activated malate transporter family protein): acts upstream of or within, IMP PMID:28874508
- HSP81-2 (heat shock protein 81-2): acts upstream of or within, IMP PMID:21586649
